OR1F12P (Homo sapiens): relations recorded in curated interaction databases

OR1F12P interacts with NLGN3 (IntAct/BioGRID) [PMID 25464930].